Set: regulation of multicellular organism growth (GO:0040014)
Species: Caenorhabditis elegans
Database: WormEnrichr library Coexpression Predicted GO Biological Process 2018
Set type: genes predicted for the term from their co-expression with genes already linked to it

Genes (200):
sem-4, kin-20, ajm-1, asd-2, unc-64, fut-8, klc-2, dpy-23, camt-1, rpm-1, slo-2, cdk-14, myrf-1, dys-1, unc-9, mlk-1, F43B10.1, lin-14, zoo-1, pde-4, ptl-1, mec-1, unc-52, syd-1, hif-1,
lin-2, unc-14, slo-1, unc-73, mgl-2, hlh-30, gpcp-1, magi-1, tpa-1, unc-80, egl-30, egl-13, vab-19, nlg-1, sma-9, unc-13, unc-41, feh-1, egl-2, egl-8, cst-2, deb-1, let-756, grh-1, F21D12.3,
abts-3, rrc-1, gid-2, cgef-1, unc-10, zfh-2, mef-2, hda-4, jac-1, ncr-1, cpna-1, hlb-1, F54D1.6, tln-1, unc-18, egl-19, let-805, rbc-1, ceh-18, zfp-1, syg-1, nkb-1, kin-36, egl-10, kin-29,
unc-70, B0198.3, unc-16, dyn-1, jmjd-3.1, kcc-2, unc-53, lad-2, pat-2, shn-1, par-1, ccb-1, atgp-1, unc-36, cccp-1, jnk-1, unc-82, soc-2, syg-2, uig-1, tmc-1, olrn-1, ckr-2, acn-1, nhl-1,
lin-59, nhr-3, dyc-1, pde-1, eff-1, toca-1, kin-2, gpa-7, rig-6, rbf-1, rgl-1, cfi-1, apa-2, qui-1, egl-44, ist-1, tom-1, eef-1A.2, saeg-1, lrch-1, daf-5, dgk-1, mrp-1, eps-8, vab-10,
vhp-1, aex-3, gpb-1, dep-1, ptp-3, kpc-1, che-3, efn-2, daf-12, unc-103, tax-6, C14B9.2, exc-7, alg-1, unc-49, unc-2, unc-33, ldb-1, egl-15, lgc-39, kin-1, unc-79, pat-4, lin-18, ZC190.4,
jph-1, gon-1, unc-68, tub-2, cca-1, myrf-2, bug-1, mca-3, mig-6, sup-37, blmp-1, exc-5, pry-1, madd-2, zag-1, gcy-22, twk-8, pde-6, unc-83, dre-1, tsp-14, ace-2, T04B8.5, tag-343, mig-10,
plx-2, gap-1, plc-1, unc-31, C24A8.6, dlk-1, spc-1, lin-17, unc-51, unc-44, madf-9, lrk-1, aat-5, unc-43, pat-12, unc-7, cpna-5, unc-104, clip-1, bar-1, sad-1, frm-3, acy-3, gbb-1, nep-2
